# PMC7426400-Data Sheet 1.docx-23-ARID3A ARID3A

Organism: Homo sapiens
Source: Enrichr library Rummagene transcription factors
Set type: gene sets mined from supplementary tables of open-access papers
Resource: https://rummagene.com/

Genes (10):
ZBTB7A CHD4 JUN SIN3A SRF TBP NRF1 EGR1 GATA3 FOS

Study: PMC7426400
